# ear skin

Organism: Mus musculus
Source: Alliance of Genome Resources curated wild-type expression
Aspect: anatomical structure

Genes expressed here (14):
- Ackr4 (atypical chemokine receptor 4): (TS28, knock-in reporter)
- Adamts4 (ADAM metallopeptidase with thrombospondin type 1 motif 4): (TS28, knock-in reporter)
- Adcy3 (adenylate cyclase 3): (TS28, knock-in reporter)
- Efemp2 (epidermal growth factor-containing fibulin-like extracellular matrix protein 2): (TS28, knock-in reporter)
- Fzd6 (frizzled class receptor 6): (TS28, knock-in reporter)
- Gabbr1 (gamma-aminobutyric acid type B receptor subunit 1): (TS28, knock-in reporter)
- Il7 (interleukin 7): (TS28, knock-in reporter) PMID:22786774
- Itga9 (integrin alpha 9): (TS28, immunohistochemistry) PMID:26319580
- Lyve1 (lymphatic vessel endothelial hyaluronan receptor 1): (TS28, immunohistochemistry) PMID:26319580; (TS28, immunohistochemistry) PMID:22786774
- Pde1b (phosphodiesterase 1B, Ca2+-calmodulin dependent): (TS28, knock-in reporter)
- Pecam1 (platelet/endothelial cell adhesion molecule 1): (TS28, immunohistochemistry) PMID:24764452; (TS28, immunohistochemistry) PMID:26319580; 1 more
- Ppard (peroxisome proliferator activator receptor delta): (TS28, knock-in reporter)
- Tie1 (tyrosine kinase with immunoglobulin-like and EGF-like domains 1): (TS28, immunohistochemistry) PMID:24764452
- Ube3b (ubiquitin protein ligase E3B): (TS28, RT-PCR) PMID:23200864

Identifier: EMAPA:35301
Parent terms: part of outer ear
